# ZGPAT (zinc finger CCCH-type and G-patch domain containing)

Organism: Homo sapiens
Source: DoRothEA, low-confidence levels D and E
Confidence scale: A (highest, curated) to E (lowest, predicted from motifs or co-expression)

Confidence E, negative mode of regulation (596):
ABCA7 ABCB8 ABCC10 ABCF3 ABHD16A ABHD17A ACADVL ACAP3 ACIN1 ACTR5 ADAM8 ADCK5 ADPGK AGAP6 AGER AKAP17A ALDH16A1 ALKBH6 ANAPC2 ANAPC7 ANKHD1-EIF4EBP3 ANKLE1 ANKLE2 ANKMY1 ANKRD13D
ANKRD52 ANKS3 AP1G2 AP3D1 AP5S1 AP5Z1 APP AREL1 ARFGAP1 ARFIP2 ARFRP1 ARHGAP27 ARHGAP4 ARHGAP45 ARHGAP9 ARHGEF1 ARHGEF11 ARHGEF18 ARID3B ARL6IP4 ARMC5 ARRDC1 ARSA ASB6 ASPSCR1
ATAD3A ATAD3B ATAT1 ATG4B ATP13A1 ATP13A2 ATXN2L ATXN7L3 AUP1 AXIN1 AZIN1 B3GAT3 B4GALT7 BAP1 BAX BCAR1 BCL2L12 BICRA BIN3 BOP1 BORCS8 BRAT1 BRMS1 BRPF1 C11orf98
C1orf159 C2CD2L C3orf62 CABIN1 CACTIN CAMTA2 CAPN10 CAPN15 CAPS CARMIL2 CC2D1A CC2D1B CCAR2 CCDC12 CCDC137 CCDC142 CCDC157 CCDC200 CCDC57 CCDC88B CCM2 CD101 CD2BP2 CDC37 CDK10
CDK11A CDK11B CDK5RAP1 CDK9 CENPO CENPT CEP164 CEP170B CFAP119 CFAP157 CFAP73 CFAP97D1 CFL2 CHERP CHFR CHMP1A CHMP3 CIAO1 CLASRP CLCN7 CLEC16A CLK2 CLK3 CLUH CMTR1
CNTD1 CNTROB COASY COMMD5 COQ8B CORO7 CPSF1 CPSF4 CRTC1 CSDE1 CSK CSNK1D CSNK1G2 CTBP1 CTNS CTTN CUL9 CXXC1 CYBC1 DAZAP1 DCAF15 DDX23 DDX39A DDX39B DDX41
DDX49 DDX51 DDX55 DDX56 DEF8 DENND1C DENND4B DGAT1 DGCR8 DGKD DGKQ DGKZ DHX16 DHX30 DHX37 DHX38 DMAP1 DNAH1 DNM2 DNMT1 DNPEP DOK3 DOT1L DPH1 DPH2
DRG2 DUS1L DUS3L DYNC1I2 E2F4 E4F1 EDC3 EDC4 EGLN2 EHMT1 EIF2B5 EME2 EML3 ENTR1 EP400P1 EPHA1 EWSR1 FAAP100 FASTK FASTKD4 FBRS FBRSL1 FBXL19 FBXL6 FBXO10
FCHO1 FCHSD1 FERMT3 FHIP2B FHOD1 FKBP11 FLAD1 FLII FTSJ1 FTSJ3 FUS FYRD1 FZR1 GABARAPL2 GAK GARIN1A GATD1 GBA2 GDI1 GGA1 GGA3 GIGYF1 GLI4 GMEB2 GMIP
GMPPA GPAA1 GPAT4 GPC2 GPS1 GPS2 GRIPAP1 GRK2 GSDMD GTF3C2 GTF3C5 GTPBP2 GTPBP3 HARS1 HBP1 HDAC10 HDAC7 HECTD3 HELZ2 HGS HMGXB3 HPS1 IDUA IFFO1 IKBKB
IKBKG IL18BP ILF3 INO80B INPP5E INSL3 INTS1 IPO13 IPO4 IRF9 ITFG1 ITM2B ITPR3 KCNAB3 KCTD13 KIFC2 KIFC3 KLHDC4 KLHL17 KMT2B KRI1 KRTCAP2 L3MBTL2 LAPTM4A LAT
LBHD1 LEMD2 LIMD2 LIME1 LIN37 LMF2 LPAR2 LRCH4 LRRC14 LRRC45 LRRC56 LRWD1 LTO1 LYPLA2 LZTR1 MAN2A2 MAP1LC3B MAP3K11 MAPK8IP3 MARK2 MARS1 MBD1 MBD3 MBD6 MCRS1
MED15 MED24 MEN1 MFSD12 MICU1 MIGA2 MINK1 MMGT1 MOGS MOV10 MPRIP MROH1 MRPL38 MRPL53 MSTO1 MTA1 MTA2 MTG1 MYBBP1A MYO19 MYO9B NAA10 NAA40 NAA60 NADK
NAT9 NBEAL2 NCAPH2 NCKAP5L NCLN NDOR1 NDST2 NDUFA11 NEK8 NEURL4 NFATC2IP NFRKB NOC2L NOC4L NOL6 NOP2 NSUN2 NSUN5 NUBP2 NUDT22 NUP85 NXF1 OGFOD2 OGFR OTUB1
OXLD1 P2RY11 P2RY6 PABPN1 PAIP2 PAM16 PANK4 PARP12 PAXX PCGF3 PCNX3 PDCD11 PDE6C PELP1 PFAS PFKL PGP PGS1 PHKG2 PHRF1 PIDD1 PIEZO1 PISD PLCB3 PLEKHG2
PLEKHM2 PLXNA1 PMPCA PNKP PNN POLD1 POLE POLG POLM POLR1C POLR2H POLRMT POM121 POMGNT1 POMT2 PPAN PPIL2 PPM1F PPP1R35 PPP1R37 PPP4C PPP6R1 PPP6R2 PPT2-EGFL8 PRDM15
PRKD2 PRPF31 PSMG3 PTBP1 PTCD1 PTPN23 PUS1 QSOX2 RAB4B RAB6A RABEP2 RABL6 RANBP3 RAPGEFL1 RBM28 RELL2 RER1 REXO1 RFNG RGL4 RHBDD3 RHOT2 RING1 RNASEK RNF166
RNF215 RNF220 RNF31 RPP21 RPS6KA4 RPS6KB2 RRP1 RTEL1 RTEL1-TNFRSF6B SAMD10 SAP30BP SARS2 SART1 SCAMP4 SCLY SCO2 SCRIB SDF4 SDR39U1 SERINC1 SETD1A SETD6 SFI1 SGSH SGSM2
SGSM3 SH2B1 SH3BP1 SIPA1 SIRT6 SIRT7 SKIC2 SLC12A7 SLC12A9 SLC17A9 SLC19A1 SLC25A34 SLC25A39 SLC2A6 SLC33A2 SLC35H1 SLC39A13 SLC4A2 SLC52A2 SLC5A6 SLC66A1 SLC8B1 SLX4 SMARCD1 SMG5
SMPD2 SMPD4 SMYD5 SNAPC4 SNRNP70 SNX15 SPATA33 SPG7 SPNS1 SPOUT1 SPRN SRCAP SRRT SRSF2 SRSF6 ST13 STARD3 STK10 STK11 STK11IP STK25 STRN4 STX4 SUGP2 SULT1A3
SUMO2 SUPT5H SURF6 SYPL1 SYVN1 SZT2 TAF10 TAF1C TAF6L TAOK2 TARBP2 TBC1D10B TBC1D10C TCF3 TCIRG1 TECPR1 TELO2 TEN1-CDK3 TEP1 TEPSIN THOC6 THOP1 TIMM44 TJAP1 TMC6
TMEM138 TMEM201 TMEM256-PLSCR3 TMEM259 TMEM59 TNIP2 TONSL TOR1AIP1 TOR2A TRABD TRAF3 TRAPPC14 TRIM11 TRIM41 TRMT1 TRMT2A TRMT61A TRMU TSEN54 TSPAN17 TTC31 TTLL4 TUBGCP6 TVP23A TXLNA
TYK2 U2AF2 UBE2G2 UBE2J2 UBE2O UBXN11 UCKL1 UCP3 ULK3 USF1 VPS16 VPS33B VPS52 VPS9D1 WDR5 WDR55 WDR6 WDR83 WHR1 WIZ WRAP53 WRAP73 XRCC3 YJU2B YTHDF1
ZBED4 ZBTB17 ZBTB48 ZC3H18 ZDHHC8 ZFYVE27 ZFYVE28 ZMIZ2 ZMYND19 ZNF195 ZNF202 ZNF276 ZNF316 ZNF335 ZNF512B ZNF513 ZNF598 ZNF707 ZNF76 ZNF783 ZSWIM8
